GO term: tRNA import into mitochondrion
Species: Bos taurus
Database: Gene Ontology annotations
Description: The process in which a tRNA is transported from the cytosol into the mitochondrial matrix.
Identifier: GO:0016031
Synonyms: cytoplasmic tRNA import into mitochondria; cytoplasmic tRNA transport into mitochondrion; cytoplasmic tRNA, mitochondrial import
Parent terms: is a RNA import into mitochondrion; is a tRNA transport
Aspect: biological process
Evidence codes: IBA biological aspect of ancestor

Genes annotated directly (3):
- A0A3Q1N2B6: involved in, IBA
- TOMM20 (translocase of outer mitochondrial membrane 20): involved in, IBA
- TOMM20L (translocase of outer mitochondrial membrane 20 like): involved in, IBA
